Organism: Rattus norvegicus
Source: Gene Ontology annotations
Aspect: biological process
Evidence codes: IEA electronic annotation; IMP mutant phenotype; ISO sequence orthology; ISS sequence or structural similarity

Genes annotated directly (7):
- Nipbl (NIPBL, cohesin loading factor): involved in, IEA; ISO
- Six2 (SIX homeobox 2): involved in, ISO
- Foxf1 (forkhead box F1): involved in, IEA; ISO
- Id2 (inhibitor of DNA binding 2): involved in, ISS; ISO
- Sox11 (SRY-box transcription factor 11): involved in, ISS; IEA; ISO
- Tcf21 (transcription factor 21): involved in, IMP PMID:11804032
- Pdgfra (platelet derived growth factor receptor alpha): involved in, ISS; ISO

Genes annotated directly: acts upstream of or within, ISO (13):
Gata4, Hlx, Shh, Pitx2, Ovol2, Fgf10, Shox2, Fgfr2, Ihh, Hnf1b, Tcf7l2, Tcf7, Gli3

GO term: embryonic digestive tract morphogenesis
The process in which the anatomical structures of the digestive tract are generated and organized during embryonic development. The digestive tract is the anatomical structure through which food passes and is processed.
Identifier: GO:0048557
Parent terms: is a embryonic organ morphogenesis; part of digestive tract morphogenesis; part of embryonic digestive tract development
Child terms with annotated genes: embryonic ectodermal digestive tract morphogenesis (1)
